Disease: orofaciodigital syndrome II
Species: Homo sapiens
Database: Alliance of Genome Resources disease annotations
Description: An orofaciodigital syndrome that is characterized by cleft lip/palate, lobulated tongue with nodules, dental anomalies including tooth agenesis, maxillary hypoplasia, conductive hearing loss, and poly-, syn-, and brachydactyly that has material basis in compound heterozygous mutation in the NEK1 gene on chromosome 4q33.
Identifier: DOID:0060959
Synonyms: Mohr Syndrome; Oral-facial-digital syndrome, type 2; Oral Facial Digital Syndrome, Type II; orofaciodigital syndrome 2
Parent terms: is a autosomal recessive disease; is a orofaciodigital syndrome
Evidence codes: IAGP association of genotype and phenotype

Associated genes (1):
- NEK1 (NIMA related kinase 1): implicated, IAGP
